Organism: Homo sapiens
Source: miEAA, GO Annotations indirect mature

microRNAs (71):
hsa-miR-136-5p, hsa-miR-3150a-3p, hsa-miR-519d-5p, hsa-miR-92a-1-5p, hsa-miR-373-3p, hsa-miR-6867-5p, hsa-miR-6768-3p, hsa-miR-2113, hsa-miR-20a-5p, hsa-miR-3941, hsa-miR-5571-5p, hsa-miR-302c-3p, hsa-miR-320e, hsa-miR-520c-3p, hsa-miR-520b-3p, hsa-miR-6763-5p, hsa-miR-8485, hsa-miR-186-3p, hsa-miR-17-5p, hsa-miR-6506-5p, hsa-miR-302b-3p, hsa-miR-106a-5p, hsa-miR-4753-5p, hsa-miR-147a, hsa-miR-603,
hsa-miR-203a-3p, hsa-miR-302a-3p, hsa-miR-520d-3p, hsa-miR-4731-5p, hsa-miR-2110, hsa-miR-6818-5p, hsa-miR-574-5p, hsa-miR-4725-3p, hsa-miR-302e, hsa-miR-362-3p, hsa-miR-3646, hsa-miR-6810-5p, hsa-miR-519d-3p, hsa-miR-16-5p, hsa-miR-519e-5p, hsa-miR-372-3p, hsa-miR-526b-3p, hsa-miR-3926, hsa-miR-329-3p, hsa-miR-149-5p, hsa-miR-520a-3p, hsa-miR-20b-5p, hsa-miR-5010-3p, hsa-miR-619-5p, hsa-miR-106b-5p,
hsa-miR-6796-3p, hsa-miR-520e-3p, hsa-miR-5089-5p, hsa-miR-6780b-5p, hsa-miR-4271, hsa-miR-5695, hsa-miR-512-3p, hsa-miR-145-5p, hsa-miR-5589-5p, hsa-miR-4484, hsa-miR-93-5p, hsa-miR-150-5p, hsa-miR-450a-2-3p, hsa-miR-302d-3p, hsa-miR-9-5p, hsa-miR-223-5p, hsa-miR-548an, hsa-miR-515-5p, hsa-miR-92a-3p, hsa-miR-624-3p, hsa-miR-6857-5p

microRNA set: positive regulation of CDP-diacylglycerol-serine O-phosphatidyltransferase activity (GO:1904219)
